# SYNOVIAL TISSUE

Organism: Homo sapiens
Source: Enrichr library TISSUES Curated 2025
Set type: genes or proteins expressed in a tissue or cell type
Resource: https://tissues.jensenlab.org/Search

Genes (185):
AMPD3, DDOST, POLR1F, SELENBP1, ENTPD1, CRTAC1, NR2C2AP, CD28, DIP2B, SMPDL3A, BEST1, HYAL2, HOXC9, FNTA, PIK3AP1, YIPF1, CERT1, BANK1, FCGR3B, ADGRE5, NMNAT1, SS18L1, SYNE3, RIPK2, MLLT3,
RNF114, IKZF5, TENT5A, AKT1S1, PPP1R8, MMP3, HTATIP2, MESD, DCAF8, MMP1, PLPPR2, PCBP2, NCK1, OLR1, THBS4, ARID4B, ADAMTS4, VPS37A, RAB1B, EIF3C, SCAMP5, HOMER1, DPP7, RPS20, MAP7D3,
PDHX, SLC12A9, CST3, WDR81, PAPLN, MEI1, FGGY, RNF166, CYBRD1, CARD9, ZNF185, MARCO, MON1A, PEX6, APOBEC3G, CLCN7, RPS6KA4, FSTL1, NACA, SPG21, CELF2, IFIT1, ITGB2, RMC1, SHC1,
DDX49, ANP32A, ZNF770, FKBP11, PRDM8, DTNB, RHBDF2, SPPL2A, NCF1, FBXO44, EFEMP2, ZNF773, AOAH, GALNT5, DOCK11, MRPL20, PPP1R18, MCFD2, STAT5A, PKN1, VIT, KYNU, VNN2, SPECC1L, PTGS2,
UBXN11, TBC1D10A, EFEMP1, IDH3B, PCOLCE2, HOXC6, FAAP20, ECM1, MMP13, GPR132, PTPRC, RAD52, VTA1, MICOS10-NBL1, PANK3, RDH11, USB1, CCR3, MBTD1, HDHD2, BMP2K, HNRNPL, VOPP1, SERPINA1, CENPL,
BZW1, UNC13D, ARRDC2, CCND3, FCRLB, ICA1, TM6SF1, SEC14L3, LRRC2, CD74, EIF3M, ANTXR2, CRLF3, DMGDH, PLEKHA7, TCTN2, TREM1, S100A4, ZNF225, CDK5RAP3, CISD2, TTC39B, CR2, TRIM62, ALDH2,
ZNF385B, MTFMT, PNOC, IL6ST, ARTN, RGS12, CTSS, MEDAG, CHMP6, RNF103-CHMP3, CXCL16, TIMD4, EI24, ATP5MJ, ZFYVE19, EHHADH, LILRB5, MALL, PRSS36, CNBP, CCN4, LAG3, KDELR3, SLAMF7, NFYC,
PPP1CA, FKBP7, P4HB, BTN3A1, HINFP, PUM3, EED, CSF2RA, PATL1, SLC66A3
